oxalate transmembrane transporter activity
Caenorhabditis elegans, Gene Ontology annotations

Enables the transfer of oxalate from one side of a membrane to the other. Oxalate, or ethanedioic acid, occurs in many plants and is highly toxic to animals.

Identifier: GO:0019531
Synonyms: oxalic acid transporter activity
Parent terms: is a dicarboxylic acid transmembrane transporter activity
Aspect: molecular function
Evidence codes: IBA biological aspect of ancestor; IDA direct assay

Genes annotated directly (1):
- sulp-4 (STAS domain-containing protein): enables, IDA PMID:15814591; IBA

Genes annotated directly: enables, IBA (7):
sulp-1 sulp-2 sulp-3 sulp-5 sulp-6 sulp-7 sulp-8
